GO term: ribosomal large subunit assembly
Species: Candida dubliniensis CD36
Database: Gene Ontology annotations
Description: The aggregation, arrangement and bonding together of constituent RNAs and proteins to form the large ribosomal subunit.
Identifier: GO:0000027
Parent terms: is a protein-RNA complex assembly; part of ribosome assembly; part of ribosomal large subunit biogenesis
Aspect: biological process
Evidence codes: IEA electronic annotation

Genes annotated directly (1):
- MRT4 (mRNA turnover protein MRT4): acts upstream of or within, IEA
